Organism: Homo sapiens
Source: Enrichr library Orphanet Augmented 2021
Set type: genes associated with a disease
Resource: http://www.orphadata.org/

Genes (101):
- ABHD17A (abhydrolase domain containing 17A, depalmitoylase)
- ADCY7 (adenylate cyclase 7)
- ALOX12 (arachidonate 12-lipoxygenase, 12S type)
- ANKRD13A (ankyrin repeat domain 13A)
- ARAP1 (ArfGAP with RhoGAP domain, ankyrin repeat and PH domain 1)
- ARHGEF18 (Rho/Rac guanine nucleotide exchange factor 18)
- ASAP1 (ArfGAP with SH3 domain, ankyrin repeat and PH domain 1)
- ATOSB (atos homolog B)
- ATXN1L (ataxin 1 like)
- ATXN7L3 (ataxin 7 like 3)
- BICD2 (BICD cargo adaptor 2)
- C22orf23 (chromosome 22 open reading frame 23)
- CAB39 (calcium binding protein 39)
- CACTIN (cactin, spliceosome C complex subunit)
- CAPNS2 (calpain small subunit 2)
- CBL (Cbl proto-oncogene)
- CCNY (cyclin Y)
- CORO1C (coronin 1C)
- CSNK1G2 (casein kinase 1 gamma 2)
- DBNL (drebrin like)
- DSE (dermatan sulfate epimerase)
- DUSP7 (dual specificity phosphatase 7)
- FKBP15 (FKBP prolyl isomerase family member 15)
- FLII (FLII actin remodeling protein)
- FLNA (filamin A)
- FOXJ2 (forkhead box J2)
- GATAD2A (GATA zinc finger domain containing 2A)
- GNAI2 (G protein subunit alpha i2)
- GRK6 (G protein-coupled receptor kinase 6)
- HK1 (hexokinase 1)
- IFFO2 (intermediate filament family orphan 2)
- IMPDH1 (inosine monophosphate dehydrogenase 1)
- INKA1 (inka box actin regulator 1)
- ITPRIP (inositol 1,4,5-trisphosphate receptor interacting protein)
- KCTD20 (potassium channel tetramerization domain containing 20)
- KIAA0930 (KIAA0930)
- KLF13 (KLF transcription factor 13)
- KLHL18 (kelch like family member 18)
- LDB1 (LIM domain binding 1)
- LTB4R2 (leukotriene B4 receptor 2)
- MAP3K3 (mitogen-activated protein kinase kinase kinase 3)
- MAP7D1 (MAP7 domain containing 1)
- MAPK1 (mitogen-activated protein kinase 1)
- MFN2 (mitofusin 2)
- MICALL1 (MICAL like 1)
- MINK1 (misshapen like kinase 1)
- MSL1 (MSL complex subunit 1)
- MTMR1 (myotubularin related protein 1)
- MTPN (myotrophin)
- MYH9 (myosin heavy chain 9)
- MYO5A (myosin VA)
- MYO9B (myosin IXB)
- NIN (ninein)
- PACS1 (phosphofurin acidic cluster sorting protein 1)
- PHF2 (PHD finger protein 2)
- PIP5K1C (phosphatidylinositol-4-phosphate 5-kinase type 1 gamma)
- PPM1F (protein phosphatase, Mg2+/Mn2+ dependent 1F)
- PPP1R18 (protein phosphatase 1 regulatory subunit 18)
- PPP1R9B (protein phosphatase 1 regulatory subunit 9B)
- PPP4R1 (protein phosphatase 4 regulatory subunit 1)
- PPP6R1 (protein phosphatase 6 regulatory subunit 1)
- RALBP1 (ralA binding protein 1)
- RC3H2 (ring finger and CCCH-type domains 2)
- RCOR1 (REST corepressor 1)
- RIC1 (RIC1 partner of RAB6A GEF complex)
- RNF216 (ring finger protein 216)
- RPS6KA4 (ribosomal protein S6 kinase A4)
- RUFY1 (RUN and FYVE domain containing 1)
- SBF1 (SET binding factor 1)
- SEC14L1 (SEC14 like lipid binding 1)
- SH3BP5L (SH3 binding domain protein 5 like)
- SLC71A2 (solute carrier family 71 member 2)
- SMCR8 (SMCR8-C9orf72 complex subunit)
- SNX18 (sorting nexin 18)
- SSH1 (slingshot protein phosphatase 1)
- STK10 (serine/threonine kinase 10)
- STK24 (serine/threonine kinase 24)
- STRN (striatin)
- STRN4 (striatin 4)
- STX6 (syntaxin 6)
- TBC1D14 (TBC1 domain family member 14)
- TCF20 (transcription factor 20)
- TECPR2 (tectonin beta-propeller repeat containing 2)
- TLN1 (talin 1)
- TRAPPC10 (trafficking protein particle complex subunit 10)
- TRIM35 (tripartite motif containing 35)
- TRIM8 (tripartite motif containing 8)
- TRIP12 (thyroid hormone receptor interactor 12)
- UBN1 (ubinuclein 1)
- UPF1 (UPF1 RNA helicase and ATPase)
- WDR26 (WD repeat domain 26)
- WIPI2 (WD repeat domain, phosphoinositide interacting 2)
- WRNIP1 (WRN helicase interacting protein 1)
- XPO6 (exportin 6)
- ZBED4 (zinc finger BED-type containing 4)
- ZBTB34 (zinc finger and BTB domain containing 34)
- ZDHHC7 (zDHHC palmitoyltransferase 7)
- ZNF185 (zinc finger protein 185 with LIM domain)
- ZNF646 (zinc finger protein 646)
- ZNF710 (zinc finger protein 710)
- ZNF746 (zinc finger protein 746)

Set: BICD2-related autosomal dominant childhood-onset proximal spinal muscular atrophy ORPHA:363454
